Organism: Caenorhabditis elegans
Source: Alliance of Genome Resources disease annotations
Evidence codes: IEA electronic annotation

Associated genes (36):
- hsp-1 (Heat shock protein hsp-1): implicated via orthology, IEA based on HSPA1B (Hsa)
- tsp-7 (Tetraspanin): marker via orthology, IEA based on CD63 (Hsa)
- alh-2 (Aldehyde dehydrogenase domain-containing protein): implicated via orthology, IEA based on ALDH2 (Hsa)
- H14N18.4 (Gamma-glutamyltranspeptidase 1): marker via orthology, IEA based on GGT1 (Hsa)
- Y39G8B.1 (NADP-dependent oxidoreductase domain-containing protein): implicated via orthology, IEA based on AKR1B1 (Hsa); IEA based on Akr1b1 (Rno)
- pmk-1 (Mitogen-activated protein kinase pmk-1): implicated via orthology, IEA based on Mapk14 (Rno)
- W08F4.3 (Sigma non-opioid intracellular receptor 1): marker via orthology, IEA based on Sigmar1 (Rno)
- sbp-1 (Processed sterol regulatory element binding protein sbp-1): marker via orthology, IEA based on Srebf1 (Rno)
- Y39G8B.2 (NADP-dependent oxidoreductase domain-containing protein): implicated via orthology, IEA based on Akr1b1 (Rno); IEA based on AKR1B1 (Hsa)
- glp-1 (glp-1/Notch intracellular domain): marker via orthology, IEA based on NOTCH1 (Hsa)
- K03B8.6 (uncharacterized protein): marker via orthology, IEA based on MMP9 (Hsa)
- ocr-1 (ANK_REP_REGION domain-containing protein;Ion transport domain-containing protein): marker via orthology, IEA based on Trpv1 (Rno)
- T03D8.6 (Gamma-glutamyltransferase;Gamma-glutamyltranspeptidase 1): marker via orthology, IEA based on GGT1 (Hsa)
- let-756 (Protein let-756): implicated via orthology, IEA based on FGF2 (Hsa)
- lin-12 (lin-12/Notch intracellular domain): marker via orthology, IEA based on NOTCH1 (Hsa)
- ZC443.1 (NADP-dependent oxidoreductase domain-containing protein): implicated via orthology, IEA based on Akr1b1 (Rno); IEA based on AKR1B1 (Hsa)
- R04B5.5 (Sorbitol dehydrogenase): implicated via orthology, IEA based on Sord (Rno)
- C56G3.2 (NADP-dependent oxidoreductase domain-containing protein): implicated via orthology, IEA based on Akr1b1 (Rno); IEA based on AKR1B1 (Hsa)
- C53D5.5 (Gamma-glutamyltranspeptidase 1): marker via orthology, IEA based on GGT1 (Hsa)
- bec-1 (Beclin homolog): marker via orthology, IEA based on Becn1 (Rno)
- trpa-1 (Ion transport domain-containing protein;Transient receptor potential cation channel subfamily A member 1 homolog): implicated via orthology, IEA based on Trpa1 (Rno)
- F53F1.2 (NADP-dependent oxidoreductase domain-containing protein): implicated via orthology, IEA based on AKR1B1 (Hsa)
- octr-1 (G-protein coupled receptors family 1 profile domain-containing protein): implicated via orthology, IEA based on ADRA2B (Hsa)
- C07D8.6 (NADP-dependent oxidoreductase domain-containing protein): implicated via orthology, IEA based on AKR1B1 (Hsa); IEA based on Akr1b1 (Rno)
- exc-15 (NADP-dependent oxidoreductase domain-containing protein): implicated via orthology, IEA based on AKR1B1 (Hsa); IEA based on Akr1b1 (Rno)
- daf-2 (Insulin-like receptor subunit beta;Protein kinase domain-containing protein;receptor protein-tyrosine kinase): implicated via orthology, IEA based on InR (Dme), Insr (Rno)
- hif-1 (Hypoxia-inducible factor 1;PAS domain-containing protein): marker via orthology, IEA based on HIF1A (Hsa)
- ced-3 (Cell death protein 3 subunit p17): marker via orthology, IEA based on Casp3 (Rno)
- pmk-2 (Mitogen-activated protein kinase pmk-2;mitogen-activated protein kinase): implicated via orthology, IEA based on Mapk14 (Rno)
- C01G5.5 (NADP-dependent oxidoreductase domain-containing protein): implicated via orthology, IEA based on AKR1B1 (Hsa)
- alh-1 (Aldehyde dehydrogenase domain-containing protein;aldehyde dehydrogenase (NAD(+))): implicated via orthology, IEA based on ALDH2 (Hsa)
- Y7A9A.1 (Gamma-glutamyltranspeptidase 1): marker via orthology, IEA based on GGT1 (Hsa)
- osm-9 (Ion transport domain-containing protein): marker via orthology, IEA based on Trpv1 (Rno)
- tol-1 (TIR domain-containing protein): implicated via orthology, IEA based on Tlr4 (Rno)
- R04B5.6 (Sorbitol dehydrogenase): implicated via orthology, IEA based on Sord (Rno)
- ocr-4 (Ion transport domain-containing protein): marker via orthology, IEA based on Trpv1 (Rno)

Disease: diabetic neuropathy
Peripheral, autonomic, and cranial nerve disorders that are associated with DIABETES MELLITUS. These conditions usually result from diabetic microvascular injury involving small blood vessels that supply nerves (VASA NERVORUM). Relatively common conditions which may be associated with diabetic neuropathy include third nerve palsy (see OCULOMOTOR NERVE DISEASES); MONONEUROPATHY; mononeuropathy multiplex; diabetic amyotrophy; a painful POLYNEUROPATHY; autonomic neuropathy; and thoracoabdominal neuropathy. (From Adams et al., Principles of Neurology, 6th ed, p1325)
Identifier: DOID:9743
Synonyms: asymmetric diabetic proximal motor neuropathy; diabetic amyotrophies; Diabetic Amyotrophy; diabetic asymmetric polyneuropathies; Diabetic Asymmetric Polyneuropathy; diabetic mononeuropathies
Parent terms: is a peripheral nervous system disease; is a neuropathy; is a Diabetes Complications
